# mRNA 5'-cap (guanine-N7-)-methyltransferase activity

Organism: Rattus norvegicus
Source: Gene Ontology annotations
Aspect: molecular function
Evidence codes: IBA biological aspect of ancestor; IEA electronic annotation; ISO sequence orthology; ISS sequence or structural similarity

Catalysis of the reaction: S-adenosyl-L-methionine + G(5')pppR-RNA = S-adenosyl-L-homocysteine + m7G(5')pppR-RNA. m7G(5')pppR-RNA is mRNA containing an N7-methylguanine cap; R may be guanosine or adenosine.

Genes annotated directly (1):
- Rnmt (RNA (guanine-7-) methyltransferase): enables, IEA; ISS; IBA; ISO

Identifier: GO:0004482
Parent terms: is a N-methyltransferase activity; is a mRNA methyltransferase activity
